microRNA set: Vav1
Species: Mus musculus
Database: miEAA, miRTarBase mature

microRNAs (12):
mmu-miR-1195, mmu-miR-185-5p, mmu-miR-24-3p, mmu-miR-3089-5p, mmu-miR-3106-5p, mmu-miR-342-3p, mmu-miR-3473a, mmu-miR-3968, mmu-miR-5100, mmu-miR-713, mmu-miR-741-3p, mmu-miR-882
